Organism: Homo sapiens
Source: DrugCentral

Targets (4):
- SCN5A (sodium voltage-gated channel alpha subunit 5): inhibitor; mechanism of action; ion channel
- CYP2D6 (cytochrome P450 family 2 subfamily D member 6 (gene/pseudogene)): pIC50 6; enzyme
- KCND3 (potassium voltage-gated channel subfamily D member 3): inhibitor; mechanism of action; pIC50 7.58; ion channel
- KCNA5 (potassium voltage-gated channel subfamily A member 5): inhibitor; mechanism of action; pIC50 7.77; ion channel

Compound: ajmaline
